Organism: Xenopus laevis
Source: Gene Ontology annotations
Aspect: biological process
Evidence codes: ISS sequence or structural similarity

Genes annotated directly (1):
- samhd1.L (SAM domain and HD domain 1 L homeolog): acts upstream of or within, ISS

GO term: dATP catabolic process
The chemical reactions and pathways resulting in the breakdown of dATP, deoxyadenosine triphosphate (2'-deoxyadenosine 5'-triphosphate).
Identifier: GO:0046061
Synonyms: dATP breakdown; dATP catabolism; dATP degradation
Parent terms: is a purine deoxyribonucleotide catabolic process; is a deoxyribonucleoside triphosphate catabolic process; is a purine deoxyribonucleoside triphosphate catabolic process; is a dATP metabolic process
